Organism: Mus musculus
Source: Mouse Genome Informatics, Mammalian Phenotype annotations of single-gene genotypes

Genes whose perturbation gives this phenotype (2):
- Megf8 (multiple EGF-like-domains 8): Megf8<hlb611>/Megf8<hlb611> PMID:34486668
- Mosmo (modulator of smoothened): Mosmo<em1Rroh>/Mosmo<em1Rroh> PMID:34486668

Further genes annotated to more specific terms (27):
- Anks6 (ankyrin repeat and sterile alpha motif domain containing 6)
- b2b2696.1Clo
- b2b2696Clo
- b2b2821Clo
- b2b386.1Clo
- b2b942Clo
- b2b997Clo
- B9d2 (B9 protein domain 2)
- Ccdc39 (coiled-coil domain containing 39)
- Cfap53 (cilia and flagella associated protein 53)
- Ciroz (ciliated left-right organizer protein containing ZP-N domains)
- Cyp2c23 (cytochrome P450, family 2, subfamily c, polypeptide 23)
- Daw1 (dynein assembly factor with WDR repeat domains 1)
- Dema1 (DPM1 ER membrane anchor 1)
- Dnaaf2 (dynein, axonemal assembly factor 2)
- Dnaaf3 (dynein, axonemal assembly factor 3)
- Dnaaf4 (dynein axonemal assembly factor 4)
- Dnah11 (dynein, axonemal, heavy chain 11)
- Dnah5 (dynein, axonemal, heavy chain 5)
- Dnai1 (dynein axonemal intermediate chain 1)
- Drc1 (dynein regulatory complex subunit 1)
- Foxh1 (forkhead box H1)
- Ift27 (intraflagellar transport 27)
- Invs (inversin)
- Nek8 (NIMA (never in mitosis gene a)-related expressed kinase 8)
- Odad2 (outer dynein arm docking complex subunit 2)
- Rpgrip1l (Rpgrip1-like)

Phenotype: abdominal situs abnormality
an abnormality of the abdominal situs, i.e., of the sidedness of the abdomen and its organs
Identifier: MP:0031284
Parent terms: is a heterotaxia
Child terms with annotated genes: abdominal situs inversus (9); abdominal situs ambiguus (24)
